# selenocysteine-tRNA ligase activity

Organism: Homo sapiens
Source: Gene Ontology annotations
Aspect: molecular function
Evidence codes: IEA electronic annotation; IMP mutant phenotype

Catalysis of the reaction: tRNASec + L-Ser + ATP = Ser-tRNASec + AMP + diphosphate.

Genes annotated directly (1):
- SARS1 (seryl-tRNA synthetase 1): enables, IMP PMID:34570399; IEA

Identifier: GO:0098619
Parent terms: is a aminoacyl-tRNA ligase activity
